Factor: MAF1 (MAF1 negative regulator of RNA polymerase III)
Species: Homo sapiens
Database: ChIP-Atlas target genes
Method: ChIP-seq peaks within 1 kb of the transcription start site, averaged over public experiments; at most 1,000 genes are listed

Genes ranked by mean peak score (1000):
PGK1, NPAS4, XKR7, IQSEC3, CELSR3, HTR5A, GLRA1, RAB37, MTRNR2L2, CPLX2, L1CAM, PRMT5, POLR3E, EPHA10, BARHL1, FBXO31, CCNA2, CHGB, MTRNR2L8, H4C8, SCRT1, SNAP25, KNL1, YJU2, TIA1,
MAPK8IP2, CFAP418, SACM1L, NCOA7, POLG, CCDC107, LUC7L2, FMC1-LUC7L2, FMC1, ZNF839, ANK1, NDUFS7, HMGN4, DPP9, STX16, SST, BCAR3, LTA4H, ILF2, MED23, HES3, HGC6.3, DNAJC6, HPCA, SHF,
VGF, KCNK12, LHFPL5, RAB11A, SCRT2, GSTA4, CCDC92B, METTL26, RPS29, SRRM3, TMEM242, CHGA, OGDHL, RANBP3, UNC80, GRM1, RABGGTA, NTSR2, DCP1A, RIMS3, MYCL, CHRNB2, SLC12A5, NFYC, DDX1,
LASP1, ZFP69, CHRM4, STMN3, PTPRN, SMARCC2, TMEM259, SLC39A3, ARHGAP39, PDE1C, ALOXE3, FOXJ3, MMP24, GTF3C3, DCT, HSPA6, COL9A2, CYB5R4, SEZ6, VWC2L, STX18, COPS7B, NPPB, LRRC59, DUX4,
DPY19L4, FRA10AC1, SLC7A6OS, PRMT7, PSMF1, CCDC88A, CDK5RAP1, EEF1A1, MOB4, CRH, KANSL3, TOP3B, SVOP, RPS7, TACO1, RAD54L2, NME1-NME2, NME1, ZFP69B, CITED4, KDM3A, IPO4, MRPL44, POLR2J3, EXO5,
AAR2, MRPL40, HIRA, ANG, PGBD5, FAM227B, DTWD1, HEATR5A, BMS1, GPR6, NDUFAF5, ESF1, SCGN, NUF2, KCNQ4, PET117, KAT14, PPP6R3, H4C12, CPPED1, USPL1, HMGB1, COMMD1, CCT4, STAT3,
OPRM1, RBM28, MRPL39, INTS12, GSTCD, NBPF1, GCFC2, DTD2, EXOC2, TSPAN10, NPLOC4, DMAP1, TIGD1, SF3B6, FAM228B, EIF4E2, SURF6, SRSF6, ODC1, MRPS18C, HELQ, TRIP4, SOD2, SLC27A4, GPSM1,
CDIP1, EIF2D, ZNF337, SMARCD2, PIK3R3, SLC25A51, PPEF1, RPL31, SCFD1, AATF, HEMK2, DDX19A, CCNC, WDR74, METTL9, HDAC2, PLEKHM3, FUS, TSEN15, SMAP2, MTF2, HECTD1, E2F6, PEX3, NET1,
NDUFAF1, GRIA2, ADAT2, RNASE4, RANBP2, PDE4C, NHLRC1, AP3S2, TOB1, SMG8, SLC25A21, PCID2, CUL4A, SNRPB, MRPL58, DSTYK, PLEKHG2, ALG10, RUVBL1, EEFSEC, PRDX1, CCNL1, TTC4, ZNF391, SNX5,
MGME1, SCAND1, CWC25, TMEM222, TM9SF1, YARS1, TMEM181, S100PBP, TSLIG3B, ZNF721, TRMT61B, PIGG, CSTF1, AURKA, AGK, WDR36, IRF9, H4C15, H4C14, SEC13, PCNA, SLC35F5, RPS15, USP30, PARP2,
SCAMP5, NUP54, ABCC6, CCAR2, MARCHF4, LATS1, EXOSC6, YBX1, H1-4, SNRPD1, SLC44A1, NSFL1C, ZNFX1, ARL6IP1, NRSN1, C19orf53, DRAP1, C11orf68, NCBP3, MRPS31, GOT2, RLF, SLC33A1, CDC73, PSMD3,
POLR2C, SNX16, NUP153, TMEM230, UGDH, SSBP1, NAA20, TSEN54, TRDMT1, ID2, CASKIN2, AURKAIP1, AARS2, FRG1, KATNA1, COX16, GTF2H2, TPH2, GORASP2, ZNF23, TVP23B, TMEM41A, LIMS1, GTF2H2C, TTI2,
H4C3, RRP15, TRMU, SYP, MTIF2, CLK1, SRSF2, RTEL1, MFSD11, C17orf75, ANKRD36C, SOS1, NOL7, HS3ST2, SDCBP, RBM45, HEXIM1, ZFYVE27, TMEM186, PMM2, DHRS4L2, TOMM22, G6PC3, DRG2, GTF2H2C_2,
GPR78, TSFM, ABHD12, VTA1, NMBR, GJA10, SPOP, ROMO1, RIF1, NFS1, RUNDC3A, BRMS1L, SEC23A, IFT38, SLC38A2, LDAH, VPS33A, HBQ1, UBE2Q1, RAB5IF, MFF, EFCAB13, DNAJC25-GNG10, DNAJC25, ZBTB45,
LSG1, TRAF6, RAG1, PTPRS, NRL, MDP1, DCAF11, UBFD1, SNRPB2, PPIL4, EARS2, SRSF5, NECAP2, ZNF341, NFAT5, FN1, TMEM101, PYURF, PIGY, HERC3, ZBTB4, POLR2A, MEMO1, PSMD6, C15orf40,
UCHL5, SF3A3, RPS21, RO60, BOD1L1, ZNF451, SGF29, RSPH3, RFXANK, PALB2, FAAH, DCTN5, CTNNB1, BORCS8, ZNF3, ZC3H6, TBC1D13, THUMPD1, POLE4, NUDT4, SIRT4, BBS1, DYNLT2, NOC3L, ERMARD,
TMEM106B, TEFM, PSMA6, MRPL3, MCOLN1, MANBAL, HNRNPAB, AHI1, ATP5F1E, ZNF554, ZCCHC3, TRPC4AP, HMGA1, ZNG1E, ZNG1C, RPL10A, NOL11, ACTR3, TRA2A, PLAG1, OPA1, CHCHD7, XKR4, TMA16, KLF11,
LDHA, DHX8, NMNAT1, LZIC, ALKBH3, NCOA3, MRPL19, MCAT, COPS8, MRPL53, KMT2D, USP42, FARP2, SLX1B, SLX1A, RWDD1, H4C4, CLVS1, BOLA2B, BOLA2, TINF2, RPS3A, RFC1, NDUFS3, KCNH6,
KBTBD4, EBAG9, UFL1, MRPS23, EIF4A3, POLDIP3, MED16, FAM53C, CDC25C, BICDL1, ARID1A, RNF130, RBBP5, PAQR4, CAP1, WASHC2C, STAT1, R3HCC1, CPNE9, WDR11, TIPARP, PRKRA, PRICKLE4, PJVK, PCSK9,
FRS3, ZNF843, RBM12, LUC7L, FTL, DCAF10, CPNE1, BOLA2-SMG1P6, SREK1IP1, PMS1, ORMDL1, CWC27, WDR35, TRIAP1, SNAP47, NUBP1, JMJD4, FITM2, FANCD2, F10, DHRS4, SPTSSA, PCIF1, NSUN5, EFTUD2,
CRLS1, XTBD1, DNAAF19, HRH3, C2CD5, ANAPC11, ALYREF, TBC1D19, ANKRD36, ACSL3, ZSCAN30, MAT2A, C10orf88, RPS27, MRPL21, MAPK8, IGHMBP2, EEF2K, DBI, CPSF1, CCDC59, C2orf76, TMEM179, RTTN, NME6,
ACSL6, SDCBP2, RNASEH1, BRSK2, AGL, SLC30A6, NDUFA12, BTG1, BLOC1S6, ZNF461, KIF16B, IDH3B, ERLIN2, LAMP1, SYNJ1, MRPL16, LANCL1, GOSR2, CDC16, C8orf33, TRIM26, SLC35A3, RTF2, RPL37, NOP9,
DHRS1, ATP7B, ALG11, RRN3, CPNE4, ACYP2, ABCA3, TAS1R1, NOL9, NUCLEOLIN, FMNL3, SRP68, RPL38, NPRL2, CYB561D2, ZNF165, TOR1AIP1, SULT1A1, JPT1, ZBTB9, POLR3F, H4C2, DZANK1, ARL14EP, SPATC1L,
SEZ6L2, HAPSTR1, ASPHD1, ZNF644, VPS16, PCED1A, PBK, ALG1, PTPN4, PPM1H, BPHL, AP5S1, ALDH7A1, TTI1, TAF1B, RPRD1B, NSA2, GFM2, EIF2B5, B4GAT1, TBPL1, MRPL33, RSL1D1, RPS20, MYLIP,
GID8, DIDO1, BANP, ATIC, ANKAR, AMZ2, RBBP6, PKP4, NDUFAB1, LSM5, ENOSF1, CIAO3, ZSWIM7, TTC19, SCAP, KDM1A, TBCB, POLR2I, MRPS18B, DUS1L, TAF5, STK25, MAST2, GOSR1, UCKL1,
RPLP1, PARL, GADD45A, EZR, CEP350, CCNDBP1, UTP11, RALGAPA1, PIGF, NDUFA10, MRPL27, EME1, DGAT1, CRIPT, CIMIP6, ABCB6, TSSC4, POLG2, PMS2, ISM1, GINS1, AIMP2, SEC62, NID1, NDUFS4,
FBXO4, ZNF212, PKN2, MFSD2A, EEA1, CALM2, THOC3, SH2B1, RSRP1, RARS1, MRPS35, LACC1, CCDC122, CALM1, ZGPAT, WTAP, SVIP, SUPT3H, RHOB, POLR1H, EIF2S2, CYP4F11, ARFRP1, ZSCAN12, TRAPPC6B,
PSMG1, GRM2, GARS1, ALDH3A2, AGGF1, UTP3, MRM3, LEMD3, KCNH4, GLOD4, RPL5, MYH7B, MOV10L1, GSS, COG7, SECISBP2, HM13, COMMD2, STAM2, OR1F1, NXF1, MRPS34, MPHOSPH10, MCEE, LTV1,
EME2, DHX40, TMEM208, PLCH2, NFU1, FBXL9P, SARAF, HEXB, EAPP, CNPY3, ZC3H7A, WASHC4, TUBB2A, TDRD7, JUNB, FAM163B, EPM2A, CYCS, ATP5MC3, ZNF770, TAF7, NABP1, MFAP3, FAM114A2, XRN2,
USP40, TCTN1, TAMM41, RPS3, KPNB1, ZNF473, VRK3, SAR1B, MED31, HSPE1-MOB4, HSPE1, HSPD1, C17orf100, STEAP1, SLC24A1, SECISBP2L, SCMH1, PLS1, MARCHF8, INTS14, FZD5, ZCCHC7, WFDC3, VARS2, SAYSD1,
PAFAH2, NEURL2, MTX2, MC1R, DNTTIP1, CTSA, TTC14, SLBP, POLR2D, HNRNPH1, GFPT1, EIF2AK3, ATXN1L, ALKBH2, ZNF326, TTLL4, PIKFYVE, KRI1, H2BC17, H2AC17, CTNNBL1, CALB1, WIPF2, EDC4, DPP8,
DNMT3A, C6orf136, PTPN2, PPP1CB, PCK2, NDUFC2-KCTD14, NDUFC2, MIEN1, KLF6, HNRNPD, EBPL, TNPO1, TBX3, SVBP, PTDSS1, POR, MTERF3, MRPL38, HERPUD1, ERMAP, SPOPL, SIRT1, RUSF1, PPIL1, PLEKHG4,
MTHFSD, AHR, USP14, TSN, TPST1, RPS15A, PBLD, MAPK14, LRRC37A3, LOC112694756, HNRNPH3, CHEK1, CADM1, ANKRD18A, STXBP6, STOML2, ST3GAL3, REX1BD, RAB10, PDHB, ANKRD39, TRMT6, MCM8, KDM8, CFAP69,
ATR, ADK, ZKSCAN4, VPS29, RAD9B, MYBL2, METTL5, MAP1LC3B, HDDC2, FANCA, ACAD9, TTC33, TBL3, NOP16, NOB1, HIGD2A, BUD13, ATXN2L, XKR9, TOX4, RAB2B, PCYOX1, LACTB2, EPS8, CEP192,
WDR24, STOML1, SRSF7, SNX17, RIMKLA, NUP107, FAM177A1, EIF2B4, CYP20A1, ATP1B3, ADI1, VPS37A, TRA2B, TCF12, PCBP2, KIZ, IKZF3, HINT3, GCH1, CNOT7, STEAP2, KPNA5, H4C11, FAN1, TUBD1,
TRNAU1AP, RPS6KB1, PMVK, PINX1, MBTPS2, LRRC47, HSPA1B, TMSB10, SNX18, SNF8, POLR3D, MRPS26, MLLT1, MDC1, FANCL, BAIAP2, THUMPD2, PSMD12, INO80B, FAM151B, DNAJC10, DDX18, CLEC16A, TRNP1, SPNS1,
PPIL2, NCOA5, KAT5, SEC14L1, SCAPER, RNF6, RBCK1, C1orf115, VAMP1, TPR, TPK1, RPIA, RAD50, ODR4, NAPB, MAP2K7, MAN2C1, IARS1, GGA2, GEMIN7, EHD1, EEF2KMT, CYP27A1, CPQ, ZNG1A,
TIMM21, SDR39U1, RNMT, PDE11A, OLA1, NDUFB7, MEAF6, LRCH3, IMMP1L, FBXO15, MIMS1, ELP4, CENPC, SMIM8, NFKBIA, NDUFB3, KRR1, GTF2B, GALK2, HYCC2, COPS2, ATAD2B, SLC45A4, NAGK, IFTAP,
ERAL1, C18orf32, ASAH1, STARD4, ERCC5, ZC3H15, WDR45B, TUT1, TIMM22, MAZ, HDAC4, FOCAD, EEF1AKMT2, CLU, CITED2, CSTPP1, ATXN7L2, UTS2R, TXNDC9, SYNDIG1L, SCG3, SCAF11, PTK2, GINS3, EIF5B,
COX7A2, CCDC83, ASB6, UBB, SCO1, RAD23A, PREPL, PDP2, NFE2L2, MAPK1IP1L, JRK, IKZF5, GLS, CDCA7, CAMKMT, ATAD5, ASF1A, API5, ADPRM, ACADSB, TAP2, RNF166, MZT1, KIAA1958, HNRNPC
